G82592ZH
Homo sapiens, Enrichr library GlyGen Glycosylated Proteins 2022

Set type: proteins carrying a glycan
Resource: https://www.glygen.org/

Genes (13):
- ASPN (asporin)
- BGN (biglycan)
- CLU (clusterin)
- FGFRL1 (fibroblast growth factor receptor like 1)
- FN1 (fibronectin 1)
- GFRA1 (GDNF family receptor alpha 1)
- MMP1 (matrix metallopeptidase 1)
- OLFML3 (olfactomedin like 3)
- PAEP (progestagen associated endometrial protein)
- PLAU (plasminogen activator, urokinase)
- PROC (protein C, inactivator of coagulation factors Va and VIIIa)
- PTGDS (prostaglandin D2 synthase)
- TIMP1 (TIMP metallopeptidase inhibitor 1)
